positive regulation of opsonization
Bos taurus, Gene Ontology annotations

Any process that activates or increases the frequency, rate or extent of opsonization.

Identifier: GO:1903028
Synonyms: up regulation of opsonization; up-regulation of opsonization; upregulation of opsonization
Parent terms: is a positive regulation of immune effector process; is a positive regulation of phagocytosis; is a regulation of opsonization
Regulates: positively regulates opsonization
Aspect: biological process
Evidence codes: IEA electronic annotation

Genes annotated directly (3):
- MBL2 (mannose binding lectin 2): involved in, IEA
- COLEC11 (collectin subfamily member 11): involved in, IEA
- MYO18A (myosin XVIIIA): involved in, IEA
